Transcription factor: fkh (fork head)
Organism: Drosophila melanogaster
Source: TFLink, small-scale evidence

Targets (8):
- ng1 (new glue 1): electrophoretic mobility shift assay [REDfly]; PMID 20965965, 11118881
- fkh (fork head): chromatin immunoprecipitation assay,electrophoretic mobility shift assay [GTRD,REDfly]; PMID 20965965, 11518505, 27924024
- sage (salivary gland-expressed bHLH): genetic interference [REDfly]; PMID 20965965, 16914497; genetic interference [REDfly]; PMID 20965965, 16914497
- PH4alphaSG1 (prolyl-4-hydroxylase-alpha SG1): electrophoretic mobility shift assay [REDfly]; PMID 20965965, 16914497; electrophoretic mobility shift assay [REDfly]; PMID 20965965, 16914497
- Kr (Kruppel): DNase I footprinting,inferred by curator [ORegAnno,REDfly]; PMID 20965965, 26578589, 9755176
- Sgs3 (Salivary gland secretion 3): electrophoretic mobility shift assay [REDfly]; PMID 20965965, 9106163, 8710511
- Sgs1 (Salivary gland secretion 1): electrophoretic mobility shift assay [REDfly]; PMID 20965965, 10511555; electrophoretic mobility shift assay [REDfly]; PMID 20965965, 10511555
- PH4alphaSG2 (prolyl-4-hydroxylase-alpha SG2): chromatin immunoprecipitation assay,electrophoretic mobility shift assay [GTRD,REDfly]; PMID 20965965, 27924024, 16914497; chromatin immunoprecipitation assay,electrophoretic mobility shift assay [GTRD,REDfly]; PMID 20965965, 27924024, 16914497
